microRNA: rno-miR-490-3p
Species: Rattus norvegicus
Database: miRDB v6.0
Method: targets predicted by MirTarget, scored from 50 to 100; a score above 80 is most likely real

Predicted targets, score 80 to 90 (16):
Arfgef1, Atosa, Best3, Cdc73, Cspg4b, Cyp4f18, Ell3, Gabpa, Ndufab1, Nlrp1a, Pmp2, Ppp4r2, Rab11fip1, Rasal2, Trpc1, Wwc2

Predicted targets, score 90 to 100 (5):
- Ahctf1 (AT hook containing transcription factor 1)
- Cacna1h (calcium voltage-gated channel subunit alpha1 H)
- Dipk2a (divergent protein kinase domain 2A)
- Pgpep1 (pyroglutamyl-peptidase I)
- Smarcd1 (SWI/SNF related BAF chromatin remodeling complex subunit D1)
